H3K9me3_fibroblast of lung_hg19_2 (part 2 of 3)
Homo sapiens, Harmonizome dataset ENCODE Histone Modification Site Profiles

Set type: histone modification site profile
Association: gene-histone modification site profile associations by modification of histone near gene in cell line
Measurement: histone DNA-binding by ChIP-seq

Genes, continued:
HOXC10, HOXC11, HOXC12, HOXC13, HOXC4, HOXC5, HOXC6, HOXC8, HOXC9, HOXD1, HOXD10, HOXD11, HOXD12, HOXD13, HOXD3, HOXD4, HOXD8, HOXD9, HPCA, HPCAL1, HPCAL4, HPF1, HPGD, HPS1, HPS4,
HPSE, HPSE2, HPVC1, HRCT1, HRH2, HROB, HS1BP3, HS2ST1, HS3ST1, HS3ST2, HS3ST3A1, HS3ST3B1, HS6ST1, HSBP1, HSBP1L1, HSD11B1L, HSD17B1, HSD17B4, HSDL2, HSF2BP, HSF4, HSF5, HSFY1P1, HSH2D, HSP90AA1,
HSP90AA4P, HSP90AB1, HSP90B3P, HSPA12A, HSPA14, HSPA2, HSPA4, HSPA4L, HSPA5, HSPA6, HSPA7, HSPA8, HSPA9, HSPB1, HSPB8, HSPB9, HSPD1, HSPE1, HSPE1-MOB4, HSPH1, HTR1A, HTR1B, HTR1D, HTR3E, HTR5A,
HTR6, HTR7, HTRA2, HTT, HTT-AS, HUNK, HUS1, HUS1B, HYAL1, HYAL3, HYCC2, HYDIN, HYKK, HYMAI, HYPK, IAH1, IBTK, ICAM1, ICAM5, ICMT, ID1, ID3, IDE, IDI1, IER2,
IER3, IER3IP1, IER5, IFI27L1, IFI35, IFI44, IFNAR1, IFNAR2, IFNGR2, IFT122, IFT140, IFT20, IFT25, IFT38, IFT70A, IFT74, IFT80, IFT81, IFT88, IGF1R, IGF2BP2, IGF2BP3, IGFBP2, IGFBP5, IGFN1,
IGSF6, IHH, IHO1, IKBIP, IKBKG, IKZF5, IL12A, IL15, IL17C, IL17RB, IL20RA, IL2RA, IL36B, IL36R, IL4, IL4I1, IL6R, ILF3, ILRUN, IMMP1L, IMMT, IMP3, IMPA1, IMPACT, INA,
INCENP, ING1, ING2, INKA1, INKA2, INPP4B, INPP5K, INSIG2, INSL6, INSM1, INSM2, INSRR, INTS12, INTS14, INTS3, IPMK, IPO11, IPO4, IPO7, IQGAP1, IQGAP2, IQGAP3, IQSEC1, IRAG1-AS1, IRAK1BP1,
IRAK2, IRAK3, IREB2, IRF1, IRF2BP1, IRF2BPL, IRF4, IRF5, IRF6, IRF8, IRGM, IRGQ, IRS1, IRX2, IRX2-DT, IRX3, IRX4, IRX5, ISCA2, ISCU, ISG15, ISL1, ISL2, ISLR2, ISM1,
IST1, ISX, ISYNA1, ITCH, ITGA11, ITGA2, ITGA4, ITGA5, ITGAL, ITGAX, ITGB1BP1, ITGB2, ITGB3, ITGB8, ITM2A, ITM2C, ITPRID1, ITPRID2, ITPRIPL2, ITSN1, IVD, IVL, IVNS1ABP, IWS1, IZUMO1,
IZUMO2, IZUMO4, JADE2, JAGN1, JAKMIP1, JAKMIP2, JAKMIP3, JMJD1C, JMJD7, JMJD7-PLA2G4B, JMJD8, JPH1, JPT2, JSRP1, JTB, JUN, JUNB, JUP, KAAG1, KANK1, KANK4, KANSL2, KARS1, KASH5, KAT2A,
KAT5, KAT6A, KAT6B, KAT7, KAT8, KATNA1, KATNAL1, KATNB1, KAZALD1, KBTBD13, KBTBD6, KBTBD7, KCMF1, KCNA1, KCNA3, KCNA4, KCNA5, KCNA7, KCNB1, KCNB2, KCNC1, KCNC2, KCNC3, KCNC4, KCND2,
KCND3, KCNE3, KCNE4, KCNF1, KCNG1, KCNG2, KCNG3, KCNH1, KCNH4, KCNH7, KCNH8, KCNIP4, KCNJ11, KCNJ18, KCNJ3, KCNJ5, KCNJ6, KCNK1, KCNK10, KCNK12, KCNK5, KCNMB3, KCNMB4, KCNN2, KCNN3,
KCNQ1DN, KCNQ1OT1, KCNQ5, KCNS1, KCNS2, KCNS3, KCNT2, KCNV1, KCNV2, KCTD11, KCTD14, KCTD20, KCTD3, KCTD5, KCTD6, KCTD8, KCTD9, KDELR1, KDELR2, KDELR3, KDF1, KDM1A, KDM1B, KDM2A, KDM3A,
KDM3B, KDM4C, KDM4D, KDM5C, KDM8, KDR, KEAP1, KEL, KGD4, KHDC1, KHDC1L, KHDC3L, KHDC4, KHDRBS1, KHDRBS2, KHDRBS3, KHNYN, KHSRP, KIAA0319L, KIAA0513, KIAA0586, KIAA0825, KIAA1143, KIAA1191, KIAA1217,
KIAA1328, KIAA1671, KICS2, KIF11, KIF12, KIF15, KIF16B, KIF17, KIF1A, KIF20B, KIF22, KIF23, KIF24, KIF25, KIF26B, KIF27, KIF2B, KIF2C, KIF3B, KIF3C, KIF4B, KIF5B, KIF5C, KIF7, KIFBP,
KIFC3, KIN, KIR2DL1, KIR2DL3, KIR2DS4, KIR3DL1, KIR3DL2, KIR3DL3, KIRREL1, KIRREL2, KIT, KIZ, KL, KLC1, KLC4, KLF1, KLF11, KLF12, KLF14, KLF2, KLF3, KLF4, KLF5, KLF6, KLF9,
KLHDC10, KLHDC4, KLHDC7A, KLHDC7B, KLHDC8B, KLHL1, KLHL11, KLHL13, KLHL17, KLHL24, KLHL25, KLHL26, KLHL27, KLHL28, KLHL29, KLHL31, KLHL34, KLHL35, KLHL40, KLHL41, KLHL42, KLHL7, KLHL9, KLK12, KLK13,
KLK4, KLK5, KLK6, KLK7, KLK8, KMT2A, KMT2D, KMT2E, KNL1, KNSTRN, KPLCE, KPNA2, KPNA4, KPNA6, KPNB1, KPRP, KRABD1, KRABD3, KRABD5, KRCC1, KREMEN1, KREMEN2, KRI1, KRT17, KRT18P55,
KRT19, KRT2, KRT23, KRT25, KRT3, KRT32, KRT33A, KRT34, KRT37, KRT38, KRT39, KRT5, KRT7, KRT72, KRT75, KRT83, KRT85, KRTAP1-1, KRTAP10-1, KRTAP10-10, KRTAP10-11, KRTAP10-4, KRTAP10-5, KRTAP10-8, KRTAP10-9,
KRTAP11-1, KRTAP12-2, KRTAP12-3, KRTAP12-4, KRTAP13-1, KRTAP13-2, KRTAP13-4, KRTAP15-1, KRTAP17-1, KRTAP19-1, KRTAP19-2, KRTAP19-3, KRTAP19-4, KRTAP19-5, KRTAP19-6, KRTAP19-8, KRTAP20-2, KRTAP21-3, KRTAP23-1, KRTAP26-1, KRTAP4-1, KRTAP4-12, KRTAP4-2, KRTAP4-6, KRTAP5-11,
KRTAP6-1, KRTAP6-3, KRTAP8-1, KRTAP9-1, KTN1, KTN1-AS1, KYAT1, KYAT3, L1TD1, L3MBTL1, L3MBTL3, LACC1, LACTB, LACTB2, LAGE3, LAIR1, LAIR2, LAMA3, LAMA4, LAMB1, LAMC1, LAMC2, LAMC3, LAMP3, LAMP5,
LAMTOR2, LAMTOR5, LANCL2, LANCL3, LARGE2, LARP1B, LARS1, LASP1, LAT, LATS1, LATS2, LBH, LBX1, LBX2, LCA5L, LCAT, LCE1A, LCE1B, LCE1C, LCE1D, LCE1E, LCE1F, LCE2A, LCE2B, LCE2C,
LCE2D, LCE3A, LCE3B, LCE3C, LCE3D, LCE3E, LCE4A, LCE5A, LCLAT1, LCMT1, LCMT2, LCN8, LCOR, LDAF1, LDAH, LDHA, LDHAL6A, LDHAL6B, LDHB, LDHC, LDHD, LDLR, LDLRAD2, LDLRAD3, LDLRAD4,
LEF1, LEFTY1, LEFTY2, LEKR1, LEMD3, LENG8, LENG9, LEO1, LEP, LEPR, LEPROT, LEPROTL1, LETM2, LGALS1, LGALS3BP, LGALS8-AS1, LGALSL, LGMN, LGR5, LHFPL5, LHPP, LHX1, LHX2, LHX3, LHX4,
LHX5, LHX9, LIAT1, LIF, LIG1, LILRA1, LILRA2, LILRA6, LILRB4, LILRB5, LILRP2, LIMCH1, LIMD1, LIMD2, LIMK2, LIMS1, LIMS2, LIN52, LIN7A, LIN7C, LINC00028, LINC00029, LINC00051, LINC00092, LINC00111,
LINC00114, LINC00115, LINC00189, LINC00200, LINC00207, LINC00221, LINC00226, LINC00244, LINC00251, LINC00261, LINC00273, LINC00299, LINC00301, LINC00304, LINC00311, LINC00320, LINC00323, LINC00324, LINC00336, LINC00421, LINC00442, LINC00460, LINC00466, LINC00469, LINC00471,
LINC00472, LINC00473, LINC00475, LINC00477, LINC00485, LINC00487, LINC00511, LINC00588, LINC00612, LINC01121, LINC01148, LINC01194, LINC01465, LINC01550, LINC01551, LINC01554, LINC01558, LINC01565, LINC01600, LINC01630, LINC02145, LINC02167, LINC02249, LINC02381, LINC02872,
LINC02875, LINC02914, LINGO1, LINS1, LIPA, LIPG, LITAF, LLGL2, LMAN1, LMBR1L, LMBRD2, LMNA, LMNB1, LMNB2, LMNTD2, LMO1, LMO2, LMO4, LMX1A, LMX1B, LNP1, LNPEP, LNX1, LNX2, LOC100128164,
LOC100128398, LOC100128531, LOC100128573, LOC100129027, LOC100129034, LOC100129055, LOC100129083, LOC100129138, LOC100129316, LOC100129518, LOC100129520, LOC100129617, LOC100129620, LOC100129917, LOC100130700, LOC100130849, LOC100130872, LOC100130950, LOC100130992, LOC100131564, LOC100131655, LOC100131691, LOC100132111, LOC100132215, LOC100132352,
LOC100132891, LOC100133050, LOC100133091, LOC100133920, LOC100134368, LOC100134868, LOC100190940, LOC100192426, LOC100240735, LOC100268168, LOC100270746, LOC100286922, LOC100287015, LOC100287036, LOC100287042, LOC100287704, LOC100287834, LOC100288069, LOC100288181, LOC100288748, LOC100288911, LOC100288974, LOC100289230, LOC100289361, LOC100289495,
LOC100289511, LOC100289673, LOC100294362, LOC100335030, LOC100379224, LOC100499194, LOC100499484, LOC100499489, LOC100505715, LOC100506023, LOC100506207, LOC100506368, LOC100506384, LOC100506469, LOC100506585, LOC100506713, LOC100506730, LOC100506746, LOC100507053, LOC100507346, LOC100507351, LOC100507377, LOC100507501, LOC100507557, LOC100507564,
LOC100507651, LOC100630918, LOC100631378, LOC113230, LOC145783, LOC146513, LOC148413, LOC151174, LOC155060, LOC158435, LOC200726, LOC255654, LOC257396, LOC283070, LOC283731, LOC283856, LOC284023, LOC284294, LOC284344, LOC284379, LOC284412, LOC284648, LOC284788, LOC284798, LOC284865,
LOC284933, LOC285484, LOC285889, LOC286059, LOC286083, LOC286114, LOC286177, LOC339166, LOC339298, LOC339685, LOC339803, LOC339874, LOC339975, LOC340017, LOC344967, LOC375196, LOC389247, LOC389332, LOC389705, LOC390705, LOC392232, LOC392364, LOC399815, LOC400548, LOC400655,
LOC400794, LOC401010, LOC401052, LOC401324, LOC401463, LOC407835, LOC440040, LOC440117, LOC440173, LOC440300, LOC440461, LOC440600, LOC440896, LOC441242, LOC441601, LOC441666, LOC442132, LOC494127, LOC554206, LOC554223, LOC641367, LOC641746, LOC642236, LOC643387, LOC643542,
LOC643802, LOC644172, LOC644189, LOC644554, LOC644656, LOC644936, LOC645166, LOC645513, LOC645752, LOC646626, LOC648691, LOC648987, LOC650226, LOC652276, LOC653160, LOC654342, LOC727710, LOC728392, LOC728613, LOC728752, LOC728819, LOC729080, LOC729506, LOC729911, LOC731424,
LOC81691, LOC93622, LONP2, LONRF3, LOX, LOXL1, LOXL2, LOXL3, LPAR2, LPAR5, LPIN1, LPIN2, LPIN3, LPL, LRAT, LRATD1, LRATD2, LRCH1, LRCH3, LRFN1, LRFN4, LRG1, LRIF1, LRIG1, LRIG2,
LRIG3, LRP1, LRP10, LRP12, LRP2, LRPPRC, LRR1, LRRC10, LRRC10B, LRRC14B, LRRC2, LRRC24, LRRC32, LRRC34, LRRC37BP1, LRRC38, LRRC3B, LRRC41, LRRC42, LRRC49, LRRC58, LRRC59, LRRC61, LRRC71, LRRC72,
LRRC8A, LRRC8B, LRRC8C, LRRC8C-DT, LRRC8D, LRRFIP1, LRRK1, LRRN1, LRRTM1, LRSAM1, LRTOMT, LRWD1, LSAMP, LSM1, LSM5, LSM6, LSS, LTBP2, LTBR, LTK, LTV1, LUC7L, LUC7L2, LUC7L3, LURAP1L,
LUZP1, LVRN, LY6H, LY6S-AS1, LY75, LY75-CD302, LYAR, LYL1, LYNX1, LYPD3, LYPD4, LYPD5, LYSMD3, LYSMD4, LZTFL1, LZTS1, LZTS2, M1AP, MAB21L1, MAB21L2, MACIR, MACROD2, MACROD2-AS1, MACROH2A1, MAEL,
MAF, MAFB, MAFF, MAFK, MAGEA5P, MAGEB10, MAGEB16, MAGEB2, MAGEB6, MAGEC1, MAGEC2, MAGEF1, MAGEL2, MAGI2, MAGI2-AS3, MAGI3, MAGOH, MAIP1, MAK, MAK16, MAL, MAL2, MALAT1, MALL, MAML2,
MAN1C1, MAN2A1, MAN2B2, MANEAL, MANF, MANSC1, MAP10, MAP1B, MAP1LC3B, MAP1S, MAP3K11, MAP3K13, MAP3K2, MAP3K20-AS1, MAP3K4, MAP3K5, MAP3K6, MAP3K7, MAP3K8, MAP7, MAP7D1, MAP7D2, MAP9, MAPDA, MAPK14,
MAPK4, MAPK6, MAPK7, MAPK8IP1, MAPK8IP2, MAPKAP1, MAPKBP1, MAPRE2, MAPT, MARCHF1, MARCHF5, MARCHF6, MARCHF7, MARCKS, MARCKSL1, MARK1, MARK2, MARK2P9, MARK3, MARS1, MARS2, MARVELD1, MARVELD3, MASP2, MAST1,
MAST2, MAST3, MASTL, MAT2A, MATN4, MAU2, MAVS, MAX, MB21D2, MBD1, MBD3, MBD4, MBLAC2, MBTPS1, MBTPS2, MC2R, MC3R, MC5R, MCAT, MCC, MCCC1, MCEE, MCF2L, MCF2L-AS1, MCF2L2,
MCIDAS, MCL1, MCM3AP-AS1, MCM4, MCM5, MCM7, MCOLN2, MCOLN3, MCPH1, MCTP1, MCU, MDFI, MDGA2, MDH1, MDH2, MDM2, MDM4, MDN1, MDS2, ME1, ME2, ME3, MEAK7, MED10, MED13,
MED15, MED18, MED20, MED21, MED22, MED25, MED26, MED29, MED31, MED4, MEDAG, MEF2D, MEFV, MEG3, MEI1, MEIOB, MEIOC, MEIS3, MEIS3P1, MELK, MELTF, MEMO1, MEOX2, MEPCE, MERTK,
MESD, MESP2, MEST, MESTIT1, METAP1, METAP2, METTL21A, METTL2A, METTL2B, METTL3, METTL6, METTL8, MEX3B, MEX3C, MFAP3, MFAP3L, MFGE8, MFN1, MFN2, MFNG, MFSD2B, MFSD8, MGA, MGARP, MGAT1,
MGAT2, MGAT3, MGAT5B, MGC16275, MGC2889, MGC72080, MGME1, MGMT, MGST1, MIB1, MICAL1, MICAL2, MICOS10, MICOS10-NBL1, MICOS13, MICU2, MICU3, MIEF2, MIER2, MIF, MIF4GD, MIGA1, MIGA2, MIIP, MIMS1,
MIMS2, MIMT1, MINAR1, MINDY2, MINDY3, MINPP1, MIOS, MIPEP, MIR10A, MIR10B, MIR1181, MIR1224, MIR1225, MIR1226, MIR1234, MIR1237, MIR1238, MIR124-2, MIR124-3, MIR1244-1, MIR1247, MIR1249, MIR125A, MIR1260B, MIR127,
MIR1275, MIR1276, MIR1281, MIR1282, MIR129-2, MIR1297, MIR1306, MIR1307, MIR130B, MIR1324, MIR1343, MIR135A2, MIR136, MIR1469, MIR153-2, MIR1538, MIR154, MIR1827, MIR185, MIR191, MIR1914, MIR1915, MIR1915HG, MIR193A, MIR193B,
MIR196A1, MIR196B, MIR199A1, MIR2110, MIR219A2, MIR219B, MIR22, MIR22HG, MIR23B, MIR24-1, MIR26B, MIR27B, MIR301B, MIR3074, MIR3124, MIR3128, MIR3129, MIR3131, MIR3147, MIR3150A, MIR3150B, MIR3155A, MIR3155B, MIR3156-2, MIR3156-3,
MIR3170, MIR3176, MIR3177, MIR3185, MIR3187, MIR3189, MIR3193, MIR3194, MIR3197, MIR3199-1, MIR3199-2, MIR3202-1, MIR3202-2, MIR320A, MIR320E, MIR328, MIR337, MIR339, MIR345, MIR3610, MIR3618, MIR3619, MIR3620, MIR3648-1, MIR365A,
MIR3661, MIR3663, MIR3664, MIR3667HG, MIR3668, MIR3678, MIR3687-1, MIR3689A, MIR3689B, MIR3689C, MIR3689D1, MIR3689D2, MIR3689E, MIR3689F, MIR369, MIR371A, MIR371B, MIR372, MIR374A, MIR377, MIR378C, MIR381, MIR3909, MIR3912, MIR3913-1,
MIR3913-2, MIR3914-1, MIR3914-2, MIR3943, MIR409, MIR410, MIR412, MIR424, MIR425, MIR4262, MIR4263, MIR4269, MIR4271, MIR4273, MIR4277, MIR4278, MIR4297, MIR431, MIR432, MIR4322, MIR4327, MIR433, MIR4417, MIR4426, MIR4434,
MIR4440, MIR4443, MIR4468, MIR4469, MIR4472-1, MIR4480, MIR4482, MIR4488, MIR4492, MIR4499, MIR4500HG, MIR4508, MIR4514, MIR4519, MIR4520-1, MIR4520-2, MIR4521, MIR4522, MIR4523, MIR4530, MIR4535, MIR455, MIR4635, MIR4638, MIR4651,
MIR4653, MIR4666A, MIR4672, MIR4678, MIR4687, MIR4688, MIR4690, MIR4697, MIR4707, MIR4718, MIR4721, MIR4722, MIR4727, MIR4733, MIR4736, MIR4739, MIR4743, MIR4746, MIR4747, MIR4750, MIR4754, MIR4777, MIR4783, MIR4787, MIR4789,
MIR4795, MIR483, MIR487A, MIR487B, MIR496, MIR503, MIR512-1, MIR512-2, MIR516A2, MIR517B, MIR519A2, MIR519B, MIR520D, MIR520F, MIR520G, MIR521-2, MIR525, MIR526B, MIR539, MIR541, MIR545, MIR548AN, MIR548G, MIR548T, MIR548Y,
MIR549A, MIR564, MIR572, MIR574, MIR592, MIR595, MIR596, MIR600, MIR600HG, MIR602, MIR615, MIR618, MIR622, MIR632, MIR637, MIR639, MIR643, MIR647, MIR651, MIR655, MIR656, MIR658, MIR659, MIR663A, MIR663B,
MIR665, MIR671, MIR675, MIR7-3, MIR7-3HG, MIR760, MIR762, MIR769, MIR770, MIR888, MIR889, MIR892A, MIR892B, MIR9-1, MIR9-2, MIR9-2HG, MIR9-3, MIR921, MIR933, MIR935, MIR939, MIR99B, MIRLET7BHG, MIRLET7E, MIRLET7I,
MITF, MIX23, MKKS, MKLN1, MKNK1, MKRN2, MKRN3, MKRN9P, MKX, MLC1, MLF2, MLKL, MLLT10, MLLT10P1, MLLT11, MLLT3, MLLT6, MLNR, MLX, MLXIP, MMD, MMEL1, MMP11, MMP14, MMP15,
MMP21, MMRN2, MMS19, MN1, MNT, MNX1, MOB1A, MOB2, MOB3A, MOB4, MOCOS, MOCS2, MOCS3, MOGS, MOK, MON1B, MON2, MORC1, MORC2, MORC2-AS1, MORC3, MORF4L1, MORN5, MOS, MOSMO,
MOSPD3, MOV10, MOV10L1, MOXD2P, MPC2, MPDU1, MPHOSPH10, MPHOSPH6, MPI, MPLKIP, MPP2, MPP3, MPPED2, MRE11, MREG, MRFAP1, MRGPRD, MRGPRE, MRGPRG, MRGPRG-AS1, MRGPRX3, MRGPRX4, MRI1, MRM2, MRNIP,
MROH8, MRPL11, MRPL14, MRPL15, MRPL16, MRPL17, MRPL18, MRPL19, MRPL2, MRPL24, MRPL34, MRPL39, MRPL4, MRPL43, MRPL45P2, MRPL53, MRPL55, MRPL57, MRPL9, MRPS12, MRPS17, MRPS2, MRPS22, MRPS23, MRPS25,
MRPS26, MRPS30, MRPS35, MRPS7, MRS2P2, MRTO4, MS4A12, MS4A13, MSANTD4, MSC, MSH2, MSH4, MSL3B, MSLN, MSMO1, MSN, MSRB3, MST1, MST1P2, MSTO1, MSX1, MSX2, MT1A, MT1DP, MT1E,
MT1JP, MT1M, MT2A, MT3, MTA2, MTARC2, MTCH2, MTF1, MTF2, MTFMT, MTFP1, MTFR1, MTFR1L, MTG1, MTG2, MTHFD1, MTHFD1L, MTHFR, MTHFSD, MTIF3, MTMR10, MTMR12, MTMR2, MTMR3, MTMR6,
MTMR8, MTMR9, MTMR9LP, MTNAP1, MTO1, MTOR, MTR, MTRES1, MTREX, MTRFR, MTRR, MTSS1, MTURN, MTUS2, MTX2, MTX3, MUC4, MUS81, MUTYH, MVB12A, MX2, MXD1, MXD3, MXI1, MXRA8,
MYADML, MYB, MYBBP1A, MYC, MYCBP2, MYCBPAP, MYD88, MYDGF, MYEOV, MYF5, MYF6, MYG1, MYH1, MYH10, MYH14, MYH7B, MYH9, MYL1, MYL12A, MYL12B, MYL9, MYLK3, MYNN, MYO15B, MYO18B,
MYO19, MYO1C, MYO1G, MYO1H, MYO3A, MYO5B, MYO9A, MYOCD, MYRIP, MYSM1, MZT1, MZT2B, N4BP1, N4BP2, NAA15, NAA20, NAA30, NAA35, NAA38, NAA50, NAA60, NAA80, NAAA, NAB2, NABP1,
NABP2, NACA, NACA2, NACAD, NACC1, NACC2, NADK2, NADSYN1, NAGK, NAGLU, NAGS, NAIF1, NALF1, NANP, NANS, NAP1L3, NAP1L4, NAP1L5, NAPA, NAPB, NAPEPLD, NAPSB, NARS1, NASP, NAT10,
NAT16, NAV1, NAXD, NAXE, NBEA, NBEAL1, NBEAL2, NBPF1, NBPF15, NBR2, NCAPD3, NCAPG2, NCBP1, NCBP3, NCDN, NCEH1, NCK1, NCKAP5L, NCOA2, NCOA4, NCOA5, NCOR1, NCOR2, NCR3LG1, NCRUPAR,
NCS1, NCSTN, NDFIP2, NDN, NDNF, NDOR1, NDRG1, NDRG2, NDRG4, NDST1, NDUFA11, NDUFA13, NDUFA3, NDUFA6, NDUFA7, NDUFA8, NDUFAF1, NDUFAF3, NDUFAF5, NDUFAF7, NDUFB1, NDUFB10, NDUFB2, NDUFB3, NDUFB6,
NDUFB7, NDUFB8, NDUFC1, NDUFC2, NDUFC2-KCTD14, NDUFS8, NDUFV1, NDUFV2, NEAT1, NECAP2, NECTIN1, NEDD1, NEDD4L, NEDD9, NEFH, NEFL, NEFM, NEIL1, NEIL2, NEK11, NEK2, NEK6, NELFA, NELFCD, NELL1,
NEMP2, NEO1, NETO1, NEU1, NEU2, NEURL1B, NEURL2, NEURL3, NEUROD1, NEUROG1, NEUROG2, NEUROG3, NEXMIF, NEXN, NF1, NF2, NFAM1, NFAT5, NFATC1, NFATC2IP, NFATC4, NFE2L1, NFE2L2, NFIL3, NFIX,
NFKB1, NFKB2, NFKBIB, NFKBIE, NFKBIL1, NFRKB, NFS1, NFX1, NFXL1, NFYC, NGFR, NGRN, NHLH2, NHLRC1, NHLRC3, NHP2, NHS, NIBAN3, NICN1, NICOL1, NID2, NIFK, NINJ1, NINL, NIP7,
NIPA1, NIPAL3, NIPBL, NIPSNAP3A, NIPSNAP3B, NKAPD1, NKAPL, NKD1, NKIRAS1, NKIRAS2, NKTR, NKX2-1, NKX2-2, NKX2-3, NKX2-5, NKX2-6, NKX2-8, NKX3-2, NKX6-1, NLE1, NLGN4X, NLK, NLRP1, NLRP10, NLRP11,
NLRP12, NLRP13, NLRP2, NLRP4, NLRP5, NLRP8, NME6, NME8, NME9, NMI, NMNAT2, NMNAT3, NMRAL1, NMRK1, NMT1, NMUR2, NNAT, NOAZFP, NOB1, NOBOX, NOC2L, NOC3L, NOCT, NODAL, NOL10,
NOL4, NOL7, NOL9, NOLC1, NOM1, NOP10, NOP14, NOP2, NOP9, NOS3, NOTCH2NLA, NOTO, NOVA2, NOX5, NPAP1, NPAS4, NPBWR1, NPBWR2, NPC1L1, NPC2, NPL, NPLOC4, NPM1, NPM2, NPM3,
NPNT, NPPA-AS1, NPR1, NPR3, NPRL3, NPS, NPSR1, NPTX2, NPY, NPY2R, NPY4R, NQO1, NR0B1, NR1D1, NR1H2, NR2C1, NR2C2, NR2C2AP, NR2E1, NR2E3, NR2F6, NR3C2, NR4A1, NR4A2, NR4A3,
NR5A1, NR6A1, NRBF2, NRBP1, NRBP2, NRDE2, NRG1, NRG2, NRG3, NRGN, NRIP3, NRL, NRN1, NRP1, NRP2, NRSN1, NSFL1C, NSG1, NSG2, NSMCE1, NSUN5, NSUN7, NT5C, NT5C2, NT5DC1,
NTAN1, NTF3, NTN1, NTN3, NTPCR, NTRK1, NTRK2, NTRK3, NUAK1, NUAK2, NUBP2, NUCB2, NUCLEOLIN, NUDCD3, NUDT1, NUDT15, NUDT16, NUDT16L2P, NUDT17, NUDT19, NUDT2, NUDT5, NUDT9, NUFIP1, NUMA1,
NUMB, NUMBL, NUP133, NUP153, NUP155, NUP160, NUP188, NUP210L, NUP214, NUP42, NUP50, NUP54, NUP58, NUP62, NUP93, NUP98, NUPR1, NUTF2, NUTM1, NVL, NWD2, NXN, NXNL2, NXPH1, OASL,
OAZ1, OAZ2, OAZ3, OBI1, OBSL1, OCA2, OCIAD2, OCLM, OCLN, ODAD1, ODC1, ODF2L, OGA, OGDHL, OGFOD2, OGFRL1, OIP5-AS1, OLA1, OLFM3, OLFM4, OLFML2A, OLIG2, OLIG3, OLR1, OMP,
ONECUT1, ONECUT2, OOEP, OOSP2, OPCML, OPLAH, OPN1SW, OPN4, OPRM1, OR10AD1, OR10H1, OR10H2, OR10H5, OR10Q1, OR10S1, OR11G2, OR11L1, OR12D2, OR13C8, OR13J1, OR14A16, OR14I1, OR1E2, OR1K1, OR1M1,
OR2B11, OR2C1, OR2C3, OR2G3, OR2G6, OR2L13, OR2L2, OR2T1, OR2T6, OR2V2, OR2W3, OR2W5, OR3A1, OR3A2, OR4A47, OR4C3, OR4C46, OR4K1, OR4Q3, OR5AC2, OR5AP2, OR5D16, OR5M10, OR5M8, OR5T1,
OR6F1, OR6V1, OR6W1P, OR7D2, OR7E14P, OR7E156P, OR7E24, OR7E5P, OR7G2, OR8H1, OR8H2, OR8J3, OR9A4, OR9Q1, ORAI2, ORC2, ORC6, ORMDL3, OSBP, OSBP2, OSBPL10, OSBPL3, OSBPL6, OSBPL8, OSGEP,
OSGIN2, OSR1, OST4, OSTF1, OSTM1, OTOP1, OTOP2, OTOP3, OTP, OTUB1, OTUD6A, OTUD7B, OTULIN, OTX1, OTX2, OTX2-AS1, OVOL1, OVOL2, OXA1L, OXCT1, OXER1, OXLD1, OXR1, OXSR1, OXT,
P2RX2, P2RX5, P2RX5-TAX1BP3, P2RY1, P3H1, P3H3, P3H4, P4HA1, P4HA3, PA2G4, PABPC1P2, PABPC3, PABPC5, PACSIN1, PACSIN3, PADI3, PAEP, PAF1, PAFAH1B1, PAGE1, PAGE3, PAGR1, PAH, PAICS, PAIP1,
PAIP2, PAIP2B, PAK5, PAK6-AS1, PALB2, PALM2AKAP2, PALS2, PANK2, PANX1, PAPOLA, PAPOLB, PAQR4, PAQR9, PARL, PARM1, PARN, PARP11, PARP12, PARP15, PARP4, PARVA, PASD1, PASK, PATZ1, PAWR,
PAX1, PAX2, PAX3, PAX5, PAX6, PAX6-AS1, PAX8, PAX9, PAXX, PBK, PBLD, PBX2, PBX3, PBX4, PCBD1, PCBP1, PCBP1-AS1, PCDH10, PCDH17, PCDH19, PCDH20, PCDH7, PCDH8, PCDH9, PCDHA1,
PCDHA10, PCDHA11, PCDHA12, PCDHA13, PCDHA2, PCDHA3, PCDHA4, PCDHA5, PCDHA6, PCDHA7, PCDHA8, PCDHA9, PCDHAC1, PCDHAC2, PCDHB1, PCDHB10, PCDHB11, PCDHB12, PCDHB13, PCDHB14, PCDHB15, PCDHB16, PCDHB17P, PCDHB18P, PCDHB19P,
PCDHB2, PCDHB3, PCDHB4, PCDHB5, PCDHB6, PCDHB7, PCDHB8, PCDHB9, PCDHGA1, PCDHGA10, PCDHGA11, PCDHGA12, PCDHGA2, PCDHGA3, PCDHGA4, PCDHGA5, PCDHGA6, PCDHGA7, PCDHGA8, PCDHGA9, PCDHGB1, PCDHGB2, PCDHGB3, PCDHGB4, PCDHGB5,
PCDHGB6, PCDHGB7, PCDHGB8P, PCDHGC3, PCDHGC4, PCED1A, PCF11, PCGF1, PCGF2, PCID2, PCK2, PCM1, PCMT1, PCMTD1, PCMTD2, PCNA-AS1, PCNP, PCNT, PCNX1, PCOLCE2, PCOTH, PCP4, PCP4L1, PCSK1, PCSK5,
PCSK6, PCSK7, PCSK9, PCTP, PCYT1A, PCYT2, PDCD1, PDCD10, PDCD11, PDCD2L, PDCD4, PDCD5, PDCD6IP, PDE10A, PDE11A, PDE12, PDE1C, PDE3A, PDE4A, PDE5A, PDE6B, PDE6G, PDE7A, PDE8A, PDF,
PDGFRA, PDHA2, PDHX, PDIA2, PDIA3, PDIA5, PDIK1L, PDILT, PDLIM4, PDLIM5, PDP2, PDPN, PDS5A, PDSS1, PDSS2, PDX1, PDXDC1, PDZD7, PDZD8, PEA15, PEBP1, PECR, PEDS1, PEDS1-UBE2V1, PEF1,
PEG10, PEG3, PEG3-AS1, PEMT, PENK, PER1, PER3, PEX1, PEX11A, PEX16, PEX2, PEX3, PEX6, PF4, PFKFB2, PFKP, PFN1, PFN3, PFN4, PGAM2, PGAM4, PGAP2, PGAP4, PGAP6, PGBD5,
PGD, PGF, PGGT1B, PGLS, PGM1, PGM2, PGM2L1, PGM3, PGPEP1, PGPEP1L, PGR, PGRMC2, PGS1, PHAF1, PHB2, PHC3, PHETA2, PHF12, PHF14, PHF23, PHF2P1, PHF5A, PHGDH, PHIP, PHLDA1,
PHLDA2, PHLDA3, PHLDB3, PHOSPHO1, PHOSPHO2, PHOSPHO2-KLHL23, PHOX2A, PHOX2B, PHPT1, PHTF2, PHYH, PHYHIPL, PI4K2A, PI4K2B, PIBF1, PICALM, PICK1, PICSAR, PID1, PIERCE1, PIEZO2, PIGB, PIGC, PIGF, PIGG,
PIGH, PIGL, PIGN, PIGO, PIGP, PIGS, PIGT, PIGW, PIGY, PIH1D2, PIK3C2A, PIK3R1, PIK3R5, PILRA, PIM1, PIN1P1, PIP, PIP4K2C, PIP4P1, PIP5K1P1, PISD, PITPNB, PITPNC1, PITPNM1, PITPNM2,
PITRM1, PIWIL1, PIWIL2, PIWIL4, PJA2, PJVK, PKD2L2, PKDREJ, PKM, PKN1, PKN2, PKN3, PKNOX1, PKNOX2, PKP1, PKP4, PLA2G4D, PLA2R1, PLAA, PLAAT1, PLAG1, PLAGL1, PLAU, PLBD1, PLBD2,
PLCD1, PLCD3, PLCG1, PLCL1, PLCL2, PLCXD3, PLD1, PLD2, PLD4, PLD6, PLEC, PLEKHA2, PLEKHA5, PLEKHA7, PLEKHA8P1, PLEKHB2, PLEKHF1, PLEKHG4B, PLEKHH3, PLEKHJ1, PLGRKT, PLIN3, PLK2, PLK3, PLK4,
PLK5, PLOD1, PLOD2, PLPBP, PLPP1, PLPP2, PLPP4, PLPPR1, PLPPR5, PLS1, PLSCR1, PLSCR2, PLSCR3, PLTP, PLVAP, PLXDC2, PLXNC1, PM20D1, PM20D2, PMAIP1, PMEL, PML, PMM1, PMPCA, PMPCB,
PMS2, PMS2P3, PMS2P4, PNKD, PNLDC1, PNMA2, PNMA8A, PNMA8B, PNOC, PNPLA3, PNPLA4, PNPLA5, PNPLA6, PNPT1, PNRC1, PNRC2, POC1B, POC1B-GALNT4, POC5, PODN, PODXL2, POFUT4, POGLUT1, POGLUT2, POLD3,
POLD4, POLE4, POLG, POLH, POLK, POLL, POLM, POLQ, POLR1A, POLR1C, POLR1D, POLR2H, POLR2J3, POLR2M, POLR3D, POLR3E, POLR3F, POLR3G, POM121L10P, POM121L12, POM121L2, POM121L4P, POMC, POMGNT2, POMP,
POMT1, PON3, POP7, POPDC1, POPDC1-AS1, POR, POTEA, POTEC, POTED, POTEH, POU2AF1, POU2F1, POU3F2, POU3F3, POU3F4, POU4F2, POU4F3, POU5F1B, POU5F2, PP12613, PPA1, PPA2, PPARG, PPARGC1B, PPAT,
PPCS, PPFIA1, PPFIA2, PPFIA4, PPFIBP2, PPIC, PPIEL, PPIF, PPIG, PPIL1, PPIL6, PPM1E, PPM1F, PPM1G, PPM1L, PPM1N, PPOX, PPP1CA, PPP1R12B, PPP1R14C, PPP1R15A, PPP1R15B, PPP1R17, PPP1R2, PPP1R21,
PPP1R2B, PPP1R2C, PPP1R37, PPP1R3D, PPP1R3F, PPP1R3G, PPP1R7, PPP1R8, PPP2CA, PPP2CB, PPP2R1B, PPP2R2C, PPP2R2D, PPP2R5A, PPP2R5C, PPP3CA, PPP3CA-DT, PPP3CB, PPP3CC, PPP3R1, PPP4C, PPP4R1, PPP4R1L, PPP4R2, PPP4R3A,
PPP4R3C, PPP4R4, PPP5C, PPP6C, PPRC1, PPTC7, PRAME, PRAMEF12, PRCC, PRDM1, PRDM12, PRDM13, PRDM14, PRDM2, PRDM4, PRDM7, PRDM9, PRDX1, PRDX2, PRDX4, PRDX6, PREB, PRECSIT, PRELID1, PRELID3A
